Organism: Drosophila melanogaster
Source: Alliance of Genome Resources disease annotations
Evidence codes: IEA electronic annotation

Associated genes (28):
- armi (armitage): implicated, CEA (P{SUPor-P}armi<KG04664>|P{lacW}armi<1>) PMID:34480478; CEA (P{SUPor-P}armi<KG04664>) PMID:34480478; CEA (P{lacW}armi<1>) PMID:34480478
- BBS9 (Bardet-Biedl syndrome 9): implicated via orthology, IEA based on BBS9 (Hsa)
- Cftr (CF transmembrane conductance regulator): implicated, CEA (P{EPgy2}Cftr<EY13911>) PMID:39633407
- CtBP (C-terminal Binding Protein): implicated, CEA (P{TRiP.HMS00677}unspecified) PMID:39633407
- dia (diaphanous): implicated via orthology, IEA based on DIAPH2 (Hsa)
- Dis3 (Dis3): implicated, CEA (P{TRiP.HMS05761}unspecified) PMID:39400047; CEA (P{TRiP.HMS05761}unspecified) PMID:36869713 | implicated via orthology, IEA based on DIS3 (Hsa), DIS3 (Sce)
- dmrt93B (doublesex-Mab related 93B): implicated, CEA (P{TRiP.JF02735}unspecified) PMID:34480478
- hdm (hold'em): implicated via orthology, IEA based on MEIOB (Hsa)
- Mlh1 (Mlh1): implicated via orthology, IEA based on MLH1 (Sce)
- mRpL50 (mitochondrial ribosomal protein L50): implicated, CEA (P{U6-mRpL50.pCFD4}unspecified) PMID:37148394; CEA (P{GD4975}unspecified|P{KK111673}unspecified) PMID:37148394; CEA (P{KK111673}unspecified) PMID:37148394
- mRpS22 (mitochondrial ribosomal protein S22): implicated, CEA (P{TRiP.HMC06144}unspecified) PMID:29566152
- Msh6 (Msh6): implicated via orthology, IEA based on MSH6 (Sce)
- Mtch (Mitochondrial carrier homolog 1): implicated, CEA (P{TRiP.HMS01902}unspecified) PMID:39633407
- mus301 (mutagen-sensitive 301): implicated via orthology, IEA based on Helq (Mmu)
- Nlp (Nucleoplasmin): implicated, CEA (P{TRiP.HMS00556}unspecified) PMID:34718612
- p53 (p53): implicated via orthology, IEA based on TP63 (Hsa)
- piwi (P-element induced wimpy testis): implicated, CEA (P{TRiP.HMS00606}unspecified) PMID:34718612
- PolG1 (DNA polymerase gamma subunit 1): implicated via orthology, IEA based on POLG (Hsa)
- Polr3H (RNA polymerase III subunit H): implicated via orthology, IEA based on Polr3h (Mmu)
- Ranbp21 (Ranbp21): implicated via orthology, IEA based on XPO5 (Hsa)
- Rrp6 (Rrp6): implicated via orthology, IEA based on Exosc10 (Mmu)
- scny (scrawny): implicated, CEA (P{TRiP.HMS02044}unspecified) PMID:34718612
- spel1 (spellchecker1): implicated via orthology, IEA based on MSH2 (Sce)
- spn-A (spindle A): implicated via orthology, IEA based on RAD51 (Sce)
- TER94 (Transitional endoplasmic reticulum 94): implicated, CEA (P{TRiP.GL00448}unspecified) PMID:34718612
- tos (tosca): implicated via orthology, IEA based on EXO1 (Sce)
- trr (trithorax-related): implicated, CEA (P{TRiP.JF03242}unspecified) PMID:39633407
- Wdr33 (WD repeat domain 33): implicated, CEA (P{TRiP.HMC03936}unspecified) PMID:34718612

Further genes annotated to more specific terms (10):
- disco (disconnected)
- disco-r (disco-related)
- Fancm (Fanconi anemia group M helicase)
- Fmr1 (Fragile X messenger ribonucleoprotein 1)
- ftz-f1 (ftz transcription factor 1)
- rec (recombination-defective)
- SA1 (Stromalin 1)
- SA2 (Stromalin 2)
- slp1 (sloppy paired 1)
- Xrcc2 (X-ray repair cross complementing 2)

Disease: primary ovarian insufficiency
An ovarian disease where ovaries do not produce estrogen despite high levels of circulating gonadotropins in women under 40.
Identifier: DOID:5426
Synonyms: gonadotropin resistant ovary syndrome; INHERITED PRIMARY OVARIAN FAILURE; POF; premature ovarian failure; premature ovarian insufficiency; resistant ovary syndrome
Parent terms: is a Primary Ovarian Failure
Child terms with annotated genes: primary ovarian insufficiency 1 (1); primary ovarian insufficiency 2A (1); primary ovarian insufficiency 3 (1); primary ovarian insufficiency 7 (1); primary ovarian insufficiency 8 (2); primary ovarian insufficiency 10 (1); primary ovarian insufficiency 15 (1); primary ovarian insufficiency 16 (2); primary ovarian insufficiency 17 (1)
